# TG(16:0/20:3n6/22:0)

Organism: Homo sapiens
Source: Harmonizome dataset HMDB Metabolites of Enzymes
Set type: metabolite
Association: protein-metabolite associations by manual literature curation
Measurement: association by literature curation

Genes (34):
- APOA1 (apolipoprotein A1)
- APOA4 (apolipoprotein A4)
- APOA5 (apolipoprotein A5)
- APOB (apolipoprotein B)
- APOC3 (apolipoprotein C3)
- APOE (apolipoprotein E)
- CD36 (CD36 molecule (CD36 blood group))
- CEL (carboxyl ester lipase)
- CES1 (carboxylesterase 1)
- CETP (cholesteryl ester transfer protein)
- CPT1A (carnitine palmitoyltransferase 1A)
- CPT1B (carnitine palmitoyltransferase 1B)
- CPT2 (carnitine palmitoyltransferase 2)
- DGAT1 (diacylglycerol O-acyltransferase 1)
- DGAT2 (diacylglycerol O-acyltransferase 2)
- LIPA (lipase A, lysosomal acid type)
- LIPC (lipase C, hepatic type)
- LIPE (lipase E, hormone sensitive type)
- LIPF (lipase F, gastric type)
- LIPG (lipase G, endothelial type)
- LPL (lipoprotein lipase)
- MGLL (monoglyceride lipase)
- MOGAT1 (monoacylglycerol O-acyltransferase 1)
- MOGAT2 (monoacylglycerol O-acyltransferase 2)
- MOGAT3 (monoacylglycerol O-acyltransferase 3)
- MTTP (microsomal triglyceride transfer protein)
- P4HB (prolyl 4-hydroxylase subunit beta)
- PLB1 (phospholipase B1)
- PNLIP (pancreatic lipase)
- PNLIPRP1 (pancreatic lipase related protein 1)
- PNLIPRP2 (pancreatic lipase related protein 2 (gene/pseudogene))
- PNPLA3 (patatin like domain 3, 1-acylglycerol-3-phosphate O-acyltransferase)
- PNPLA4 (patatin like domain 4, phospholipase and triacylglycerol lipase)
- SLC27A1 (solute carrier family 27 member 1)

Link: http://www.hmdb.ca/metabolites/HMDB44336
